GABA(A) receptor alpha-1 (GABRA1)
Therapeutic Target Database, successful target

Gene: GABRA1
Synonyms: Gamma-aminobutyric acid receptor subunit alpha-1; GABA(A) receptor subunit alpha-1
Class: Ligand-gated ion channel
Function: Ligand-gated chloride channel which is a component of the heteropentameric receptor for GABA, the major inhibitory neurotransmitter in the brain. Plays an important role in the formation of functional inhibitory GABAergic synapses in addition to mediating synaptic inhibition as a GABA-gated ion channel. The gamma2 subunit is necessary but not sufficient for a rapid formation of active synaptic contacts and the synaptogenic effect of this subunit is influenced by the type of alpha and beta subunits present in the receptor pentamer (By similarity). The alpha1/beta2/gamma2 receptor and the alpha1/beta3/gamma2 receptor exhibit synaptogenic activity. GABRA1-mediated plasticity in the orbitofrontal cortex regulates context-dependent action selection (By similarity). Functions also as histamine receptor and mediates cellular responses to histamine (By similarity).

Drugs by highest clinical status
Approved: Ethanol (antagonist); Hexobarbital (antagonist); Secobarbital (antagonist); Butalbital (antagonist); Methyprylon (antagonist); Methoxyflurane (antagonist); Methylphenobarbital (antagonist); Zaleplon (modulator); Butabarbital (antagonist); Barbital (antagonist); Pentobarbital (antagonist); Indiplon (agonist); Picrotoxin (antagonist); Butethal (antagonist); Amobarbital (antagonist); Methohexital (antagonist); Nitrazepam (antagonist); Primidone (antagonist); Ethchlorvynol (antagonist); Clobazam - Lundbeck (antagonist); Zolpidem (modulator); Barbiturate (antagonist); Meprobamate (antagonist); THIOCOLCHICOSIDE (inhibitor)
approved: Allopregnanolone (inhibitor)
Phase 3: ZK-93423 (inhibitor)
Phase 2: EVT-201 (modulator); GSK683699 (inhibitor)
Discontinued in Phase 3: ELTANOLONE (inhibitor)
Discontinued in Phase 1: U-78875 (inhibitor)
Terminated: Divaplon (inhibitor); CGS-9896 (inhibitor)
Investigative: 2-(3-Chloro-phenyl)-chromen-4-one (inhibitor); (2-Amino-4,5-dihydro-thiazol-4-yl)-acetic acid (inhibitor); 6-Chloro-2-phenyl-chromen-4-one (inhibitor); 1-(9H-beta-Carbolin-3-yl)-ethanone (inhibitor); RWJ-16979 (inhibitor); 2-Phenyl-6H-pyrazolo[1,5-c]quinazolin-5-one (inhibitor); 6-Bromo-2-(4-nitro-phenyl)-chromen-4-one (inhibitor); RIPAZEPAM (inhibitor); 2-(3-Bromo-phenyl)-chromen-4-one (inhibitor); (6-Benzylamino-9H-beta-carbolin-3-yl)-methanol (inhibitor); NSC-73613 (inhibitor); 2-Furan-2-yl-6H-pyrazolo[1,5-c]quinazolin-5-one (inhibitor); 2-Pyridin-2-yl-6H-pyrazolo[1,5-c]quinazolin-5-one (inhibitor); 3-Methoxycarbonyl-2-methyl-9H-beta-carbolin-2-ium (inhibitor); N-(9H-beta-Carbolin-3-yl)-acetamide (inhibitor); 7,12-Dihydro-7,12-diaza-indeno[1,2-a]fluorene (inhibitor); 3-(2,2-Dimethyl-propoxy)-9H-beta-carboline (inhibitor); (9H-beta-Carbolin-3-yl)-methanol (inhibitor); RO-054520 (inhibitor); Benzyl-(9H-beta-carbolin-6-yl)-amine (inhibitor); 6-Bromo-2-(3-nitro-phenyl)-chromen-4-one (inhibitor); 4-Methoxymethyl-3,6-dipropoxy-9H-beta-carboline (inhibitor); 3-Nitro-9H-beta-carboline (inhibitor); 6-Bromo-2-(2-nitro-phenyl)-chromen-4-one (inhibitor); 3-Methoxy-9H-beta-carboline (inhibitor); 2-Isoxazol-3-yl-3H-imidazo[4,5-c]quinoline (inhibitor); 6-Bromo-2-(3-bromo-phenyl)-chromen-4-one (inhibitor); (9H-beta-Carbolin-3-yl)-carbamic acid ethyl ester (inhibitor); 2-p-Tolyl-6H-pyrazolo[1,5-c]quinazolin-5-one (inhibitor); NSC-93394 (inhibitor); 9H-beta-Carbolin-6-ylamine (inhibitor); Pyrrolidin-3-yl-acetic acid (inhibitor); 9H-beta-Carbolin-3-ol (inhibitor); (9H-beta-Carbolin-3-yl)-ethyl-amine (inhibitor); 3-Isopropoxy-9H-beta-carboline (inhibitor); 3-Chloro-9H-beta-carboline (inhibitor); 7,12-Dihydro-5,7,12-triaza-indeno[1,2-a]fluorene (inhibitor); 2-(3-Bromo-phenyl)-6-nitro-chromen-4-one (inhibitor); 2-Phenyl-5,6-dihydro-pyrazolo[1,5-c]quinazoline (inhibitor); Isoquinoline-3-carboxylic acid methyl ester (inhibitor); NORHARMANE (inhibitor); 3-sec-Butoxy-9H-beta-carboline (inhibitor); 6-Bromo-2-phenyl-chromen-4-one (inhibitor); 6-Chloro-2-(3-nitro-phenyl)-chromen-4-one (inhibitor); 2-(4-Chloro-phenyl)-3H-imidazo[4,5-c]quinoline (inhibitor); 6-Nitro-2-phenyl-chromen-4-one (inhibitor); 2-Phenyl-3H-imidazo[4,5-c]quinoline (inhibitor); 6-Fluoro-2-(3-nitro-phenyl)-chromen-4-one (inhibitor); 1-(9H-beta-Carbolin-3-yl)-butan-1-one (inhibitor); N-(9H-beta-Carbolin-3-yl)-formamide (inhibitor); 9H-beta-Carboline-3-carboxylic acid propyl ester (inhibitor); 3-Methyl-1-phenyl-1H-chromeno[4,3-c]pyrazol-4-one (inhibitor); 5-(4-piperidyl)-4-propylisothiazol-3-ol (inhibitor); 4-(biphenyl-3-yl)-5-(piperidin-4-yl)isoxazol-3-ol (inhibitor); N-(p-methylbenzyl)-5-nitroindol-3-ylglyoxylamide (inhibitor); N-benzyl-2-(5-nitro-1H-indol-3-yl)-2-oxoacetamide (inhibitor); 1,3-Diphenyl-1H-chromeno[4,3-c]pyrazol-4-one (inhibitor); 3-Methyl-2-phenyl-2H-chromeno[4,3-c]pyrazol-4-one (inhibitor); [3H]CGP27492 (inhibitor); 4-benzyl-5-(4-piperidyl)isothiazol-3-ol (inhibitor)
Investigative: 2-(1H-Indol-3-yl)-2-oxo-N-phenethyl-acetamide (inhibitor); N-butyl-2-(1H-indol-3-yl)-2-oxoacetamide (inhibitor); 6-Nitro-2-(3-nitro-phenyl)-chromen-4-one (inhibitor); 4-Methyl-5-(4-piperidyl)isothiazol-3-ol (inhibitor); CGS-9895 (inhibitor); 5-(piperidin-4-yl)isothiazol-3-ol (inhibitor); (beta-CCE)9H-beta-Carboline-3-carboxylic acid (inhibitor); 6-Nitro-2-(4-nitro-phenyl)-chromen-4-one (inhibitor); 6-Methyl-2-oxa-spiro[4.4]nonan-1-one (inhibitor); 3,3-Diethyl-dihydro-furan-2-one (inhibitor); 3-Ethyl-3-methyl-dihydro-furan-2-one (inhibitor); 3,3-Diisopropyl-dihydro-furan-2-one (inhibitor); Ridine-5-carboxylic acid ethyl ester (inhibitor); 4-(4-chlorophenyl)-1-pyrid-2-yl-pyrazole (inhibitor); 3-carboxy-6-ethyl-4-quinolone (inhibitor); 3-Isopropyl-3-methyl-dihydro-furan-2-one (inhibitor); (9-Benzyl-9H-purin-6-yl)-cyclopropyl-amine (inhibitor); 3-ethoxycarbonyl-6-ethyl-2-methyl-4-quinolone (inhibitor); N-Indan-1-yl-2-(1H-indol-3-yl)-2-oxo-acetamide (inhibitor); 6-ethyl-3-propoxycarbonyl-4-quinolone (inhibitor); N-butyl-2-(5-nitro-1H-indol-3-yl)-2-oxoacetamide (inhibitor); 1-Methyl-5-oxa-spiro[2.4]heptan-4-one (inhibitor); 3-Methyl-9H-beta-carboline (inhibitor); 3-ethoxycarbonyl-6-propyl-4-quinolone (inhibitor); 6-ethyl-3-pentoxycarbonyl-4-quinolone (inhibitor); 5-(piperidin-4-yl)isoxazol-3-ol (inhibitor); 6-ethyl-3-(3-pentoxycarbonyl)-4-quinolone (inhibitor); 3-butoxycarbonyl-4-quinolone (inhibitor); 1-(4-chlorophenyl)-4-phenyl-1H-imidazole (inhibitor); 6-ethyl-3-i-propoxycarbonyl-4-quinolone (inhibitor); 3-Ethyl-3-isopropyl-dihydro-furan-2-one (inhibitor); CGS-13767 (inhibitor); 6-ethyl-3-(2-methylbutoxycarbonyl)-4-quinolone (inhibitor); N-Benzyl-2-(1H-indol-3-yl)-2-oxo-acetamide (inhibitor); 3-ethoxycarbonyl-4-quinolone (inhibitor); 2-Thiophen-2-yl-3H-imidazo[4,5-c]quinoline (inhibitor); 3-cyclopentoxycarbonyl-6-ethyl-4-quinolone (inhibitor); 2-(9-Benzyl-9H-purin-6-ylamino)-ethanol (inhibitor); 6-benzyl-3-propylaminocarbonyl-4-quinolone (inhibitor); 2-Isoxazol-5-yl-3H-imidazo[4,5-c]quinoline (inhibitor); 6-bromo-3-ethoxycarbonyl-2-methyl-4-quinolone (inhibitor); GNF-PF-4421 (inhibitor); 4-Benzyl-5-piperidin-4-yl-isoxazol-3-ol (inhibitor); 3-Isothiocyanato-9H-beta-carboline (inhibitor); 4-(2-aminoethyl)-1,2,5-oxadiazol-3-ol (inhibitor); 3-butoxycarbonyl-6-ethyl-4-quinolone (inhibitor); 3-amino-3-demethoxythiocolchicine (inhibitor); 6,9-Dimethyl-2-oxa-spiro[4.4]nonan-1-one (inhibitor); 4-Naphthalen-1-yl-5-piperidin-4-yl-isoxazol-3-ol (inhibitor); BETA-CCM (inhibitor); 3-tert-Butyl-3-ethyl-dihydro-furan-2-one (inhibitor); 1,1-Dimethyl-5-oxa-spiro[2.4]heptan-4-one (inhibitor); U-89267 (inhibitor); RO-145974 (inhibitor); 6-ethyl-3-(2-ethylbutoxycarbonyl)-4-quinolone (inhibitor); 6-ethyl-3-propylaminocarbonyl-4-quinolone (inhibitor); 2-(4-chlorophenyl)-5-phenyl-4-isoxazolin-3-one (inhibitor); RO-145975 (inhibitor); 4-Naphthalen-2-yl-5-piperidin-4-yl-isoxazol-3-ol (inhibitor); 6-benzyl-3-propoxycarbonyl-4-quinolone (inhibitor)
Investigative: RO-147437 (inhibitor); 6,6-Dimethyl-2-oxa-spiro[4.4]nonan-1-one (inhibitor); RO-194603 (inhibitor); GNF-PF-3645 (inhibitor); 3-butylaminocarbonyl-6-ethyl-4-quinolone (inhibitor); 2-Oxa-spiro[4.4]nonan-1-one (inhibitor); 4-Phenyl-5-piperidin-4-yl-isoxazol-3-ol (inhibitor); 6-bromo-3-ethoxycarbonyl-4-quinolone (inhibitor); 6-ethyl-3-(3-methylbutoxycarbonyl)-4-quinolone (inhibitor); 6-benzyl-3-ethoxycarbonyl-4-quinolone (inhibitor); RY-066 (inhibitor); 3-Ethoxy-9H-beta-carboline (inhibitor); 9H-beta-Carboline-3-carboxylic acid ethyl ester (inhibitor); Beta-Carboline-3-carboxylic acid t-butyl ester (inhibitor); Barbituric acid derivative (inhibitor); 3-demethoxy-3-D-lyxopyranosylaminothiocolchicine (inhibitor); 3-Butoxy-9H-beta-carboline (inhibitor); 3-demethoxy-3-D-xylopyranosylaminothiocolchicine (inhibitor); 3-Propoxy-9H-beta-carboline (inhibitor); 3-(3-Methyl-butoxy)-9H-beta-carboline (inhibitor); 3-demethoxy-3-L-fucopyranosylaminothiocolchicine (inhibitor); 3-demethoxy-3D-glucopyranosylaminothiocolchicine (inhibitor); 3-Isobutoxy-9H-beta-carboline (inhibitor); Sec-butyl 9H-pyrido[3,4-b]indole-3-carboxylate (inhibitor); Ethyl 6-iodo-9H-pyrido[3,4-b]indole-3-carboxylate (inhibitor); Ro-4938581 (inhibitor); 3-demethoxy-3-D-mannopyranosylaminothiocolchicine (inhibitor); L-655708 (inhibitor); 3-(hexa-1,3-dienyloxy)-9H-pyrido[3,4-b]indole (inhibitor); 3-(benzyloxy)-9H-pyrido[3,4-b]indole (inhibitor); CI-218872 (inhibitor); 5-[(1R)-1-ammonioethyl]isoxazol-3-olate (inhibitor); (2E,4S)-4-ammoniopent-2-enoate (inhibitor); (4R)-4-ammoniopentanoate (inhibitor); (4S)-4-ammoniopentanoate (inhibitor); flavone (inhibitor); 5-[(1S)-1-ammonioethyl]isoxazol-3-olate (inhibitor); Ro-15-3505 (inhibitor); [3H]Ro154513 (inhibitor); [3H]CGS8216 (inhibitor); AMENTOFLAVONE (inhibitor)
